Transcription factor: NFE2L3 (NFE2 like bZIP transcription factor 3)
Species: Homo sapiens
Database: ChEA3 tissue library, skin
Content: genes co-expressed with the factor in samples of this tissue

Co-expressed genes (300):
UNC5D PODXL SLC7A3 CHST4 SYT6 CNMD KIF1A PROKR1 GABRB3 GLDC VRTN PHC1 CLDN6 USP44 GRID2 SLC2A3 LRFN2 BEND4 CRIPTO TERF1 AASS RIMS4 IQGAP2 LIN28B EPHA1
ALPL TUNAR YBX2 LIN28A TAFA4 ZSCAN10 GALNT17 ACVR2B KDR ZIC3 ADD2 KLHDC7A JARID2 N4BP3 NLGN4X TRIM71 ANOS1 KIF5C CRIP3 FGFR4 GAL3ST3 COL26A1 KCNK5 ZIC5 STRBP
SEPHS1 BNIP3P9 CECR2 CAMKV SCN4A C13orf42 SALL4 ZIC2 KCNG3 JPH4 CENPVL1 RP11-141O19.1 PHC1P1 NR6A1 RP1-302G2.5 KIRREL2 PDZD4 L1TD1 ADCY2 SYT3 ZDHHC19 FZD5 OTX2 NMRK2 POLR3G
CCDC92B SNRPN VWDE SCG3 ZDHHC22 CNTNAP2 ARID3B SLC16A1 LHFPL4 JPH3 DPEP3 TSPAN33 FREM2 MDN1 TEK MSH2 SINHCAF NNAT PSIP1 ZNF589 VASH2 KLKB1 PROM1 MFSD6L RP11-554D14.2
LRRN1 SYT1 TET1 UNC13A GPC4 GABRA5 SYT4 SMPDL3B MSX2P1 CACNG5 PHF21B UCMA ADCY5 RCOR2 IGLON5 GRIK5 ST6GAL1 PABPC1L2B TMEM132B DNMT3B USP9X C19orf84 RAB11FIP4 ADCYAP1R1 LAPTM4B
PLA2G3 NKAIN1 PDE9A CRYGEP ZFP42 NUP210 B3GNT7 TMEM178B HLA-DPB2 IGSF21 CGN CHST8 ENTREP2 IGF2BP1 PROKR2 PALM3 CACNA1I RAB17 PTPN5 APELA GABRQ GDF3 CD24 NLN IGF2BP3
ATP1A2 EPHA8 DGKK TACR3 LCK CELSR3 JADE1 CACNA2D2 PDYN CGNL1 PRKCG CBX2 UGT3A2 TMEFF1 PRDM14 LL0XNC01-16G2.1 RP5-1155K23.4 RP11-420K14.3 CD200 ITLN2 LY6L PRSS46P ZNF551 CYP2S1 ADGRL1
C16orf96 GULP1 FAM163B IGSF1 ANKRD24 LIG3 MCRIP2P1 HTR7 SALL2 TBX22 FRAS1 RP11-240B13.2 SYNDIG1L PCDHA11 IGFBP2 CXADR DPPA4 ADRA2B ZNF678 AC124312.1 GRPR CHD7 FAM169A SEMA6A GH2
HTR1A ANKRD18CP OGDHL CHST13 N4BP2 TMEM82 PIM2 MYCLP1 SYT2 FAM131B RASL11B HTR2C CHML LARP7 RBM12 KLHL23 ADCY8 ROR1 KDM6A CALCR HCN4 PLPPR3 LRRC3B ALPK3 NUFIP2
GPR19 PRSS50 GCNT2 CALB1 RIMS3 SCAMP5 FAM220CP RP11-392E22.3 RBPMS2 PRM1 IL17RD MAGEL2 JMJD1C FZD7 LPCAT1 LARGE2 MSANTD3-TMEFF1 ERBB2 HRH3 MMP25 AMBP MATR3 ZNF92 PIPOX FIMP1
B3GALT5 ATP1A3 LINGO1 DAZL FGFBP3 KDM1A CTD-2561J22.2 ADAMTS20 GPR20 RP11-255A11.4 UGP2 SLC6A6 HPN PPP1CC PCDHA12 RP11-114H24.2 PALD1 AKAP1 NELL2 LRRK1 ADAMTS19 RAB3C AIF1L FNBP1L RP11-284L19.1
POU2F1 DPYSL3 GLT1D1 ABHD12B ZNF525 WDR33 PRSS44P BNIP3P22 LRRC37A12P SNAI3 UBR5 ZNF121 TCF15 ADAM22 PCDH1 NSD1 EIF4E1B ANAPC1 AMER1 DCP2 TCEAL5 ADGRV1 CHD8 NLGN3 PRKCQ
